Gene list: protruding ear
Species: Homo sapiens
Database: Harmonizome dataset HPO Gene-Disease Associations
Description: Angle formed by the plane of the ear and the mastoid bone greater than the 97th centile for age (objective); or, outer edge of the helix more than 2 cm from the mastoid at the point of maximum distance (objective). (Human Phenotype Ontology, HP_0000411)
Link: http://compbio.charite.de/hpoweb/showterm?id=HP:0000411
Set type: phenotype
Association: gene-phenotype associations by mapping disease genes to disease phenotypes
Measurement: association by data aggregation

Genes (35):
ANTXR1, ARX, B3GLCT, BLM, BMP1, BMP4, CCDC8, CHST14, CLCF1, COL6A1, COL6A2, COL6A3, DCAF17, DOCK6, DSE, EIF4A3, FAM20C, FBXL4, KCTD1, KDM6A, KIF11, MBD5, MEGF8, PIEZO2, PQBP1,
PTPN11, PYCR1, RPS6KA3, SCARF2, SHANK3, TBX22, TFAP2B, TRPS1, WDR19, ZDHHC9
